GO term: positive regulation of oligodendrocyte differentiation
Species: Canis lupus familiaris
Database: Gene Ontology annotations
Description: Any process that activates or increases the frequency, rate or extent of oligodendrocyte differentiation.
Identifier: GO:0048714
Synonyms: up regulation of oligodendrocyte differentiation; up-regulation of oligodendrocyte differentiation; upregulation of oligodendrocyte differentiation
Parent terms: is a positive regulation of glial cell differentiation; is a regulation of oligodendrocyte differentiation
Regulates: positively regulates oligodendrocyte differentiation
Aspect: biological process
Evidence codes: IBA biological aspect of ancestor; IEA electronic annotation

Genes annotated directly (4):
- IL34 (interleukin 34): involved in, IEA
- QKI (QKI, KH domain containing RNA binding): involved in, IEA
- TNFRSF1B (TNF receptor superfamily member 1B): involved in, IBA; IEA
- ZNF365 (zinc finger protein 365): involved in, IEA
